Gene set: SCLY
Organism: Homo sapiens
Source: Harmonizome dataset ChEA Transcription Factor Targets
Set type: transcription factor
Association: target gene-transcription factor associations from low-throughput or high-throughput transcription factor functional studies
Measurement: association by data aggregation
selenocysteine lyase. Selenocysteine lyase (SCLY; EC 4.4.1.16) catalyzes the pyridoxal 5-prime phosphate-dependent conversion of L-selenocysteine to L-alanine and elemental selenium (Mihara et al., 2000 [PubMed 10692412]).[supplied by OMIM, Mar 2008] (NCBI Entrez Gene Database, 51540)
Link: http://www.ncbi.nlm.nih.gov/gene/51540

Genes (1925):
ABCA13, ABCA9, ABCB6, ABCB9, ABCC1, ABCC3, ABCC4, ABCC8, ABCG1, ABHD11, ABHD2, ABL1, ABRA, ABRACL, ACCS, ACKR1, ACKR2, ACOT9, ACOXL, ACRBP, ACSF3, ACSL1, ACSL6, ACSM4, ACTB,
ACTN4, ACTR3, ACVR1, ACVR2A, ACY3, ADA2, ADAM19, ADAM30, ADAM6, ADAMTS14, ADAMTS15, ADAMTS17, ADAMTS2, ADAMTS20, ADAMTS8, ADARB2, ADAT3, ADCY1, ADCY2, ADCY3, ADCY5, ADCY7, ADCYAP1R1, ADD3, ADGRB1,
ADGRD1, ADGRE2, ADGRG1, ADGRG5, ADGRL1, ADORA3, AFAP1, AFAP1L1, AFG1L, AGAP3, AGBL5, AGPAT4, AGPAT5, AHDC1, AHI1, AIFM2, AIG1, AJAP1, AK1, AK3, AK7, AKAP10, AKAP13, AKAP4, AKIRIN2,
ALDH1A1, ALDH1L1, ALG10, ALG1L2, ALOX12, ALOX5AP, ALPK3, ALS2CL, ANAPC16, ANK1, ANKDD1A, ANKH, ANKLE1, ANKMY2, ANKRD27, ANKRD33B, ANKRD40CL, ANKRD55, ANO10, ANO6, ANO7, ANP32A, ANXA2P3, ANXA2R, ANXA3,
AOX2P, AP1M1, AP5S1, APBB1IP, APBB2, APEH, ARC, AREG, AREL1, ARHGAP15, ARHGAP21, ARHGAP22, ARHGAP24, ARHGAP25, ARHGAP39, ARHGAP6, ARHGEF12, ARID3A, ARL15, ARMCX5, ARSA, ASAH1, ASAP1, ASAP2, ASB1,
ASCL2, ASF1B, ASH2L, ASIC2, ASIC4, ASPNAT, ASRGL1, ATG10, ATG4C, ATP13A2, ATP1B3, ATP2A3, ATP2B2, ATP2C1, ATP5MJ, ATP6V0A1, ATP6V1C1, ATP8A2, ATP8B1, ATPAF1, ATRN, ATXN3L, ATXN7L1, AVEN, AXIN1,
B3GNT2, BAALC, BABAM2, BAIAP3, BAK1, BARX2, BCAS1, BCL2L13, BCOR, BCR, BDH1, BEND6, BEND7, BET1, BHLHE40, BICD1, BICDL3P, BIN1, BIN3, BIRC2, BLCAP, BLM, BLOC1S4, BMERB1, BMPER,
BMS1, BPTF, BRAF, BRD3OS, BRF1, BRK1, BSG, BTBD7, BTK, BTN1A1, BTN2A1, C10orf71, C14orf119, C17orf67, C19orf12, C1QTNF3, C1S, C21orf58, C5AR1, C5AR2, C5orf15, C6orf132, C9orf50, CA12, CA13,
CABP5, CACNG5, CALD1, CAMK1D, CAMK2A, CAPN14, CAPZA2, CARD10, CARINH, CARMIL1, CASP8AP2, CASS4, CATSPER3, CAVIN1, CBFA2T3, CCDC12, CCDC177, CCDC25, CCDC88B, CCDC9B, CCKBR, CCL24, CCL25, CCL5, CCNA1,
CCNB1, CCND3, CCNE1, CCNG1, CCNJ, CCNJL, CCNQ, CCNQP1, CCNY, CCR4, CCR8, CD109, CD14, CD1D, CD2, CD226, CD276, CD300C, CD300LD-AS1, CD33, CD34, CD40, CD40LG, CD47, CD58,
CD6, CD83, CD84, CD9, CD93, CD99, CDC42EP1, CDC42EP3, CDC5L, CDH17, CDH19, CDH23, CDK15, CDK19, CDKL1, CDKN1B, CDRT4, CEBPA, CEBPB, CEBPE, CELSR1, CENPP, CEP162, CEP68, CEP70,
CEP85, CERK, CERS6, CFAP161, CFAP61, CFLAR, CGRRF1, CHADL, CHAF1B, CHCHD2, CHD6, CHD9, CHID1, CHLSN, CHM, CHRM2, CHRNB4, CHST11, CHST8, CHURC1, CIBAR1P2, CIBAR2, CIMIP4, CIPC, CITED4,
CLCN5, CLDN10, CLDN11, CLDN12, CLDN14, CLDN19, CLDN3, CLEC16A, CLIP2, CLN8, CLPB, CLRN1-AS1, CLSTN2, CLYBL, CMIP, CMPK2, CMTM4, CMTM5, CMTM7, CMTR1, CNGA4, CNGB1, CNGB3, CNKSR3, CNTNAP2,
COL14A1, COL18A1, COL24A1, COL4A2, COL6A1, COL6A2, COL6A3, COL6A5, COLEC12, COPZ1, COQ10B, CORO2A, COTL1, COX5A, CPA4, CPA5, CPEB1, CPEB4, CPN1, CPNE5, CPOX, CR1, CREB3L1, CRIPAK, CRISP2,
CROCCP2, CRYGD, CSF1, CSF1R, CSF2, CSF2RB, CSGALNACT1, CSMD1, CSMD2, CSPG4, CSRNP3, CSTPP1, CTCF, CTCFL, CTDP1, CTDSPL, CTIF, CTNNA3, CTNNBL1, CTNND2, CTR9, CTSB, CTSZ, CTTN, CTTNBP2,
CUBN, CUEDC1, CUX2, CX3CR1, CXADRP2, CXADRP3, CXCL6, CXCL8, CXCR2P1, CXCR4, CXXC1, CXXC5, CYB561, CYLD, CYP26B1, CYP3A43, CYP4F22, CYP4F8, CYRIA, CYSLTR2, CYTH2, CYTH3, CYTL1, CYTOR, DAB2,
DACT2, DAG1, DAGLB, DAP, DAPK1, DAPP1, DCAF5, DCC, DCSTAMP, DCTD, DCTN2, DDIT4, DDX3X, DDX5, DELE1, DENND4A, DEPDC1B, DGKD, DGKQ, DGUOK, DHH, DHRS11, DHRS7, DHRSX, DIAPH1,
DIO3OS, DIP2C, DIPK2A, DISC1, DLG2, DLGAP1, DLGAP2, DLK1, DNAH1, DNAH11, DNAH17, DNAH6, DNAJB12, DNAJB6, DNAJB9, DNAJC15, DNAJC27, DNAJC5B, DNAJC6, DNAJC9, DNASE1L3, DOCK1, DOCK10, DOCK2, DOCK3,
DOCK4, DOK7, DPEP2, DPEP3, DPP6, DSTYK, DTNBP1, DUS3L, DUSP2, DUSP22, DUSP28, DUSP6, DUSP7, DYNC1H1, DYNC1I2, DYRK3, E2F2, EBF4, ECE1, EDDM3A, EED, EEF2, EEFSEC, EEPD1, EFCAB11,
EFCC1, EFHD1, EFNB2, EFR3B, EGFL6, EGLN3, EGR3, EHBP1L1, EIF1, EIF2AK1, EIF4E, EIF4EBP1, EIF4ENIF1, ELAVL1, ELFN1, ELL2, ELMO1, ELN, ENTPD1, EOLA2, EP400, EPB41, EPB41L1, EPB42, EPHA3,
EPHB3, EPHB6, EPS8L3, EPSTI1, ERG, ERGIC3, ERICH6, ERLIN1, ERLIN2, ERMN, ETS1, ETS2, ETV4, ETV6, EVA1C, EVI5, EXOC6B, EXOSC3, EXOSC4, EXOSC7, EXT1, EXTL3, EZH1, EZH2, F11R,
F2RL3, FADS2, FAM110A, FAM111B, FAM120B, FAM135B, FAM167A, FAM187B, FAM193A, FAM193B, FAM201A, FAM53A, FAN1, FANCM, FAXDC2, FBXL18, FBXL20, FBXO21, FBXO48, FCER1A, FECH, FER1L6, FERRY3, FES, FGD4,
FGD6, FGF18, FGF6, FGFR3, FHDC1, FKBP1A, FLI1, FLJ36777, FLJ45079, FLNA, FLOT2, FLT1, FMNL2, FMNL3, FMR1NB, FNBP1L, FNDC3B, FNTB, FOCAD, FOXJ2, FOXK1, FOXL2, FOXN2, FOXN3, FOXO1,
FOXO3, FPR3, FRG1, FRMD4A, FRMD4B, FRMD8, FRMPD2, FSCN1, FSD2, FSTL4, FTH1, FURIN, FXN, FXYD5, FYCO1, FZD7, G6PD, GABRA3, GABRB3, GABRG3, GABRP, GAD1, GADD45G, GAK, GAL,
GALNT10, GALNT13, GALNT2, GALNT9, GANC, GAPVD1, GASK1A, GATA1, GATA2, GATA4, GATAD2A, GBX2, GCNT2, GDPD1, GDPD5, GEM, GFI1B, GFOD1, GFOD2, GHRHR, GJA4, GJA5, GLB1, GLI4, GLT6D1,
GLUL, GLYATL1, GMFB, GMFG, GMPPA, GMPR, GNA12, GNA13, GNA15, GNAI2, GNAQ, GNG11, GNG12, GOLGA4, GP5, GPBP1, GPC1, GPC5, GPKOW, GPR12, GPR132, GPR142, GPR150, GPR19, GPR20,
GPR50, GPRC5C, GPX1, GPX4, GPX7, GRAMD1B, GRAMD2B, GRAMD4, GRAP2, GRB2, GRHL2, GRID1, GRIK1, GRIK4, GRIN3A, GRIP1, GRK1, GRK3, GRK4, GRK7, GRM4, GRPEL1, GSDMC, GSE1, GSK3B,
GTF2IRD1, GTF3C5, GTSF1L, GUCY2EP, GYPC, GYPE, H1-0, H1-1, H2BC13, H2BC8, H3-5, H3C12, H4C5, HAAO, HBE1, HBQ1, HBS1L, HCFC1R1, HCN1, HDAC4, HDC, HDGF, HDHD5, HECTD1, HECTD4,
HELZ, HEPH, HERC1, HEXIM1, HHATL, HHEX, HIP1, HMGA2, HMGXB3, HNMT, HNRNPA3P1, HOMER3, HOOK2, HPCAL1, HPSE, HPSE2, HR, HS1BP3, HS6ST1, HSD11B1, HSPA2, HSPB3, HSPB8, HTT, ICAM2,
ICAM5, IDNK, IER5, IFIH1, IFNAR2, IFRD1, IFT172, IFT56, IFT57, IGF1R, IGF2R, IGFBP5, IGSF3, IGSF9B, IHO1, IKZF1, IL10RA, IL17RA, IL1R1, IL1R2, IL1RAP, IL1RN, IL20RA, IL2RA, IL6ST,
ILDR1, IMMT, IMPA2, INCENP, INF2, INHBC, INO80C, INPP4A, INPP5B, INSC, INSIG1, INTS1, IQCE, IQCH, IQGAP2, IQSEC3, IRAG1, IRF2BPL, IRS2, ISCA1, ITGA2B, ITGB3, ITGB5, ITIH1, ITM2A,
ITPKB, ITPR1, ITPR2, JAG2, JARID2, JCAD, JPH3, JUN, JUNB, JUND, KALRN, KAT7, KAT8, KCNA6, KCNAB1, KCNB2, KCNE4, KCNG2, KCNG4, KCNIP1, KCNJ12, KCNMA1, KCNN3, KCNQ1, KCNQ4,
KCTD7, KDELR2, KDM3A, KDM4A, KDM8, KIAA0232, KIAA0513, KIAA1210, KIF1A, KIF3C, KIF6, KIF9, KIFC3, KIRREL1, KIT, KLF10, KLF13, KLF15, KLF16, KLF2, KLF7, KLF9, KLHDC1, KLHL22, KLHL3,
KLHL33, KRABD3, KRI1, KRT17, KSR1, L3MBTL1, L3MBTL2, LACC1, LAMA1, LAMA2, LAMC3, LANCL2, LAPTM5, LAS1L, LAT2, LCA5, LCN12, LCTL, LDLR, LDLRAD3, LDLRAD4, LEFTY1, LEP, LFNG, LGALS12,
LGR6, LHFPL3, LIAT1, LIF, LILRB3, LINC00207, LINC00242, LINC00244, LINC00293, LINC00313, LINC00319, LINC00473, LINC00523, LINC00574, LINC00588, LINC00589, LINC01554, LINC02694, LINC02915, LIPC, LLGL1, LMO2, LMTK1, LMTK2, LNPEP,
LNX1, LOC100128239, LOC100130264, LOC100132831, LOC148696, LOC220729, LOC645752, LOC654342, LOC90784, LOX, LOXHD1, LPAR5, LPCAT1, LPIN1, LPIN2, LPXN, LRBA, LRCH1, LRIG2, LRMDA, LRPAP1, LRPPRC, LRRC32, LRRC37A3, LRRC8D,
LRRFIP2, LRRK1, LSM3, LSM4, LSM7, LTBP1, LTBP3, LY6E-DT, LY86, LYL1, LYN, LYPLAL1, LYRM9, LYST, LYZL2, M1AP, MAD1L1, MAD2L1, MAD2L1BP, MAFK, MAGEA10, MAGEB16, MAGIX, MALAT1, MAML1,
MAML2, MAML3, MAN1A1, MAN1C1, MAN2A2, MAN2B2, MAP2K3, MAP3K14, MAP3K5, MAP3K6, MAP7D2, MAPK8IP3, MAPKAPK2, MAPKBP1, MARCHF4, MARCHF6, MARK3, MAT2A, MAVS, MAX, MBNL1, MBNL2, MCF2L2, MCTP1, MCTP2,
MDGA1, MDN1, ME2, MECR, MED12, MED14, MED15, MEF2C, MEG3, MEIS1, MESP1, METTL9, MFGE8, MGAT3, MGAT5B, MGLL, MICALL2, MICU1, MID1, MIMS2, MINPP1, MIR103A2, MIR129-1, MIR130A, MIR135A1,
MIR144, MIR146A, MIR182, MIR223, MIR548C, MIR590, MIR612, MIR634, MIR646HG, MIR922, MIS18BP1, MITF, MKLN1, MKNK1, MKNK2, MLXIP, MMD, MMEL1, MMP24, MMP28, MMP9, MOB1A, MOB3A, MOB3C, MPP4,
MPP7, MPPE1, MRO, MRPS15, MRPS18A, MRPS26, MRPS27, MRPS31, MRTFB, MSANTD3, MSH6, MSI2, MSLNL, MSRA, MTA1, MTCH1, MTHFD1L, MTHFD2, MTHFR, MTMR3, MTSS1, MUC4, MYB, MYBL2, MYCN,
MYH9, MYL10, MYLK, MYO18A, MYO19, MYO1A, MYO1D, MYO3B, MYO7A, MYO9B, NALF1, NAPB, NAT1, NATD1, NAV2, NBEAL2, NBEAP1, NBPF3, NBPF7P, NBR1, NBR2, NCEH1, NCF4, NCKAP1, NCMAP,
NCOA7, NCOR2, NDEL1, NDFIP1, NDST1, NEAT1, NECTIN1, NEIL1, NEIL2, NEK8, NEU3, NEURL1B, NEUROD1, NEUROG2, NEXMIF, NFASC, NFAT5, NFATC1, NFATC2, NFE2, NFIX, NGDN, NGEF, NGFR, NHEG1,
NIBAN2, NID1, NINJ1, NKAIN2, NLK, NME6, NME7, NMNAT1, NMUR2, NPAS3, NPRL3, NPTX2, NR4A3, NRF1, NRGN, NRP2, NRTN, NRXN2, NSD2, NSG1, NSMCE2, NT5C2, NTRK3, NTSR2, NUDT5,
NUDT7, NUDT9P1, NUP214, NUP58, NXF4, OBSCN, OBSL1, OCA2, OCIAD1, ODAD4, ODC1, ODF1, ODF2, OLFM1, OLIG1, OPA1, OPHN1, OPLAH, OPRD1, OR10J1, OR10J3, OR11G2, OR11L1, OR1F1, OR1J1,
OR2AT4, OR2C3, OR4N3P, OR4N5, OR51B4, OR7C1, OSGEP, OTOS, OTUD7A, OXER1, OXTR, P2RX7, P2RY1, PABPC1, PACSIN2, PACSIN3, PADI1, PADI3, PADI4, PAEP, PAG1, PAGE2, PANK1, PANK2, PAPPA,
PAPSS1, PAQR7, PARD3, PARP4, PARVB, PASK, PCBP4, PCCB, PCDH18, PCMTD1, PCSK6, PDCD10, PDE12, PDE1A, PDE2A, PDE3A, PDE4D, PDE5A, PDGFB, PDIA5, PDLIM1, PDZD8, PEAR1, PEBP1, PECAM1,
PEDS1, PEDS1-UBE2V1, PENK, PEPD, PER1, PEX14, PEX39, PEX5, PGA3, PGBD2, PHACTR3, PHB1, PHYHIP, PIEZO1, PIGP, PIK3AP1, PIK3CB, PIK3R1, PIK3R5, PIP5K1B, PIPOX, PISD, PITHD1, PITPNC1, PITX1,
PIWIL3, PJA1, PKIG, PKMYT1, PKP4, PLA2G15, PLAAT4, PLAC8, PLCG2, PLCL1, PLEC, PLEK, PLEKHM2, PLEKHM3, PLEKHO2, PLIN2, PLXNA4, PMAIP1, PMS2P4, PMVK, POC1A, POLD3, POLL, POLR1A, POLR2E,
POMGNT2, POR, POT1, POTEC, POU3F4, PPA2, PPCDC, PPEF1, PPFIA1, PPFIBP2, PPM1H, PPM1L, PPOX, PPP1R13B, PPP1R15A, PPP2R2C, PPP2R5C, PPP3CA, PRCC, PRCD, PRDM16, PRDM5, PRDM6, PRDX4, PRDX5,
PRDX6, PREX1, PRF1, PRG1, PRIMA1, PRKAB1, PRKACB, PRKACG, PRKAG2, PRKAR2B, PRKCB, PRKCQ, PRKG1, PRKRIP1, PRM1, PRNT, PROM1, PROS1, PRPF6, PRR5, PRR5-ARHGAP8, PRSS1, PRSS2, PRTFDC1, PRXL2A,
PSAPL1, PSD2, PSD3, PSG9, PSME4, PSMG1, PTCH2, PTCRA, PTGDR, PTGDS, PTGS1, PTGS2, PTK2, PTMA, PTP4A3, PTPN23, PTPRJ, PTPRM, PTPRO, PTTG1, PTTG1IP, PUS7L, PVALB, PVT1, PWP2,
PXK, PYCR2, PYGL, QKI, QSOX2, QTMAN, R3HDM2, R3HDM4, RAB10, RAB11A, RAB11B, RAB11FIP3, RAB11FIP4, RAB19, RAB27B, RAB31, RAB33A, RAB33B, RAB8A, RABGEF1, RAC2, RAD51B, RAD52, RADIL, RADX,
RAI1, RAI14, RALB, RAMP2, RAP1A, RAP1B, RAP1GAP2, RAP2A, RAPGEF1, RAPGEF6, RAPGEFL1, RARB, RARRES1, RASA2, RASA3, RASGEF1B, RASGEF1C, RASGRP3, RASSF1, RASSF10, RASSF2, RBBP6, RBBP8, RBFA, RBM17,
RBM38, RCBTB2, RCHY1, RCL1, RDM1, REEP3, REG1B, REG3G, RELA, RELL1, RENBP, RERE, RESF1, RFT1, RGCC, RGS10, RGS18, RGS6, RGS9, RHAG, RHBDD1, RHBDD2, RHOXF1, RHOXF2, RHPN1,
RILP, RIN3, RIOK3, RIPOR1, RIPPLY3, RMC1, RMI2, RMP64, RNASE1, RNASE4, RNASE6, RNF122, RNF130, RNF216, RNF220, RNF222, RNF24, RNF43, RNFT2, ROPN1L, RP1L1, RPH3AL, RPL29, RPL6, RPLP1,
RPN1, RPN2, RPP25, RPS3A, RPS6KA2, RPS9, RREB1, RRP15, RS1, RTTN, RUFY4, RUMY1, RUMY2, RUNX1, RUNX1T1, RUNX2, RUNX3, RWDD3, RXRA, RYR3, S1PR1, SAG, SAMD12, SAMD4B, SAV1,
SAXO4, SAXO6, SBNO2, SCAMP1, SCAMP4, SCAP, SCARA3, SCARNA16, SCLY, SCOC, SCRIB, SCRT2, SDC4, SDHAP3, SDHB, SEC14L1, SEMA4B, SEMA4C, SEMA4D, SEMA6B, SENP7, SEPHS1, SEPTIN8, SEPTIN9, SERP2,
SERPINH1, SETD4, SF3B1, SFI1, SFMBT1, SFXN3, SGMS1, SGMS2, SH2B3, SH2D6, SH3BGRL, SH3BGRL2, SH3BP5, SH3GL1, SH3TC1, SHANK3, SHC2, SHE, SHISAL2A, SHLD1, SHROOM3, SIAH2, SIGLEC1, SIGLEC11, SIGLEC12,
SIGLEC15, SIGLEC17P, SIGLEC6, SIGLECL1, SIKE1, SIL1, SIM1, SIN3B, SINHCAF, SIPA1, SIRPG, SIRT2, SIX2, SKAP2, SLC12A7, SLC13A5, SLC14A1, SLC16A5, SLC24A3, SLC25A15, SLC26A9, SLC28A1, SLC2A1, SLC2A3, SLC2A4,
SLC2A9, SLC35A4, SLC35D3, SLC41A3, SLC45A3, SLC4A4, SLC52A3, SLC5A8, SLC66A2, SLC6A12, SLC6A6, SLC6A9, SLC7A10, SLC7A5P1, SLC7A5P2, SLC7A8, SLC9A1, SLC9A9, SLCO3A1, SLFN14, SLIT3, SMAD3, SMAD6, SMAP1, SMARCA5,
SMARCAD1, SMARCC2, SMCO1, SMIM12, SMIM29, SMOC2, SMOX, SMS, SNAP23, SNCA, SNED1, SNHG12, SNHG4, SNORA16A, SNORA38B, SNORD115-21, SNORD1C, SNORD7, SNX10, SNX3, SORBS1, SORCS2, SORL1, SOX11, SOX13,
SOX7, SPA17, SPACA7, SPAG16, SPECC1, SPI1, SPIDR, SPINK4, SPINT1, SPMIP7, SPN, SPOCD1, SPOPL, SPR, SPRED1, SPRY1, SPTAN1, SPTB, SPTBN1, SRBD1, SRGAP2, SRSF6, SRXN1, SSH1, SSPN,
SSPOP, SSX2IP, SSX8P, ST3GAL1, ST3GAL2, ST3GAL4, ST6GAL1, ST6GALNAC3, ST6GALNAC6, ST7, ST7-OT3, ST7L, ST8SIA1, STAM, STARD3NL, STARD4, STARD7, STARD8, STIM1, STIM2, STK10, STK11, STK24, STK32B, STK32C,
STK38L, STK4, STMN1, STMP1, STN1, STON2, STRIP2, STRN4, STX7, STXBP2, STXBP5, SUCLG2, SUCNR1, SUCO, SUFU, SUGT1P1, SUGT1P3, SUMO1P1, SUSD6, SWI5, SWT1, SYK, SYN3, SYNE2, SYNM,
SYNPO2L, SYT2, SYT6, TAB1, TAB3, TAC4, TACC3, TAF15, TAF4B, TAF8, TAFA5, TAL1, TANC1, TAPT1, TAS2R41, TASOR2, TBC1D1, TBC1D14, TBC1D22A, TBC1D22B, TBC1D23, TBC1D7, TBCD, TBX10, TBX5,
TBXAS1, TCEANC, TCP10L, TCP10L3, TDG, TDRP, TEAD3, TEC, TECPR2, TECR, TENT5B, TENT5C, TERT, TESC, TESMIN, TET3, TEX10, TEX101, TEX2, TEX264, TEX44, TFAMP1, TFDP2, TGFBR2, TGFBRAP1,
TGM4, TH, THAP5, THBS1, THOC2, THRB, THSD7A, THTPA, THY1, TIAM2, TIMD4, TIMP2, TIPE1, TJP2, TK2, TKT, TLCD4, TLE3, TLE4, TLNRD1, TM4SF1, TM4SF18, TMCC2, TMCO5A, TMEM123,
TMEM132B, TMEM132C, TMEM132E-DT, TMEM176A, TMEM185B, TMEM200A, TMEM233, TMEM244, TMEM255B, TMEM266, TMEM40, TMEM68, TMEM72, TMEM86B, TMEM9, TMEM98, TMIE, TMPO, TMPRSS13, TNFAIP8, TNFRSF19, TNFRSF1B, TNFSF10, TNFSF12, TNIK,
TNK2, TNNT3, TNP1, TNS1, TNS3, TOM1L2, TOP1, TOP1MT, TOX2, TP53TG3, TPCN1, TPM4, TPO, TPRA1, TPRG1, TPRKB, TPST2, TRAPPC10, TRAPPC12, TRARG1, TRERF1, TRHR, TRIM2, TRIM38, TRIM41,
TRIM55, TRIM58, TRIOBP, TRIP4, TRMT1, TRMT10C, TRPC2, TRPM2, TRPM3, TRPM5, TRPM7, TRPV2, TSC22D1, TSC22D3, TSNARE1, TSNAX-DISC1, TSPAN10, TSPAN14, TSPAN18, TSPAN8, TSPAN9, TSPEAR, TTC7A, TTI2, TTLL1,
TTLL11, TTLL2, TTPA, TUBA4A, TUBB1, TULP2, TULP4, TUT7, TVP23B, TVP23C, TXN2, TXNDC8, UACA, UBA7, UBASH3A, UBASH3B, UBE2V1, UBE3B, UBQLN3, UGT2B28, UIMC1, ULK4P1, UMODL1, UNC13C, UNC5B,
UNC80, UPP2, UROC1, USP14, USP15, USP24, USP32, USP4, USP42, USP43, USPL1, UTRN, VAMP8, VASH1, VAV1, VAV2, VCF2, VEGFA, VIRMA, VKORC1L1, VNN1, VPS13D, VPS35L, VPS37B, VPS37C,
VPS53, VPS54, VRK2, VWA5B2, VWA8, VWDE, VWF, WASF3, WBP1L, WDR44, WDR70, WDR93, WFDC1, WFIKKN2, WFS1, WHRN, WIPF2, WIPI1, WNK1, WNK2, WNT4, WNT7B, WSB1, WWC2, WWOX,
XAGE1B, XIAP, XKR4, XPNPEP1, XXYLT1, YIPF6, YPEL2, YPEL4, YTHDC1, YTHDF3, YWHAE, YWHAG, ZBTB16, ZBTB38, ZBTB49, ZBTB9, ZC3H10, ZC3H12C, ZCCHC14, ZCCHC24, ZDHHC19, ZEB2, ZFAT, ZFP36L2, ZFPM1,
ZFPM2, ZFYVE21, ZFYVE28, ZGLP1, ZMAT3, ZMAT4, ZMAT5, ZMIZ1, ZNF117, ZNF175, ZNF213, ZNF267, ZNF273, ZNF32, ZNF321P, ZNF335, ZNF33B, ZNF365, ZNF366, ZNF385A, ZNF396, ZNF429, ZNF444, ZNF451, ZNF474,
ZNF521, ZNF546, ZNF555, ZNF556, ZNF608, ZNF609, ZNF667, ZNF678, ZNF692, ZNF696, ZNF706, ZNF763, ZNF778, ZNF780B, ZNF786, ZNF787, ZNF876P, ZNF92, ZNRF1, ZP3, ZP4, ZSCAN16, ZSWIM5, ZSWIM6, ZYX
